# rRNA base methylation

Organism: Danio rerio
Source: Gene Ontology annotations
Aspect: biological process
Evidence codes: IBA biological aspect of ancestor; IEA electronic annotation

The addition of a methyl group to an atom in the nucleoside base portion of a nucleotide residue in an rRNA molecule.

Genes annotated directly (4):
- nsun6 (NOP2/Sun RNA methyltransferase 6): involved in, IBA
- fdxacb1 (ferredoxin-fold anticodon binding domain containing 1): involved in, IEA; IBA
- nsun5 (NOP2/Sun RNA methyltransferase 5): involved in, IBA
- nop2 (NOP2 nucleolar protein homolog (yeast)): involved in, IBA

Identifier: GO:0070475
Parent terms: is a rRNA methylation
